Organism: Homo sapiens
Source: ChEA3 tissue library, other lower GI
Content: genes co-expressed with the factor in samples of this tissue

Co-expressed genes (300):
STX17 ACADL RP11-113D6.10 ZYG11A KCNE1 C8orf34 SLC25A30 SEMA6B TEX14 KAT7 SPATA17 PTPN2 ESCO1 RP11-33B1.1 B3GALT1 CHMP1B2P C8orf44 ICAM2 MTAP LRP2BP LCA5L ADGRV1 POPDC1 CEACAM8 XXBAC-BPG111L9.8
ZBTB35 SPP2 TDP1 ZNF527 SHQ1 YWHAQP5 ZNF529 MTHFD2L ZNF765 CSPG4P12 TXK GALR1 AC063976.7 RSKR PLEKHA1 OPRM1 ZNF44 RP11-64D22.1 GOLGA8S BBIP1 ANKRD20A3P RP3-449O17.1 TERT ZNF273 DUXAP7
RNF180 ZNF615 MTND2P16 TM4SF18 BMP2KL SMG1P7 ZNF277 PIGB PDCL GTF2H2 CTD-2026D20.3 DDX10P1 CCDC180 CDKAL1 ZNF559 ZNF600 PLA2G4D PPM1K XIAP SKINT1L TNFRSF10A FSD2 CTD-2311M21.2 FRMPD2 TIAM1
GTF2H2C ZNF702P CEP135 CDYL2 FAM110D HNRNPA1L3 MYO5C ZNF552 GTF2IP7 ZNF486 NVL PTGR2 SIX4 SLC26A5 UNC93B6 SLC30A8 CCDC13 CATSPERB UBE2Q2P2 TRIM60P14 WDR20 C12orf60 RAB21 FIRRM AL356053.1
MYRIP BCLAF3 CTD-3006G17.2 PRAMENP BAZ1A IGFL4 TPTE2P2 ZNF397 CRLF3 VENTX PFN1P2 CARD6 EFHC1 CFAP44 POU2F3 PDE6A TMEM116 ZNF470 KATNAL2 ZNF625 ZNF442 C4BPB ZNF586 CATSPERH GNPNAT1
IQCH RP11-386I23.1 RP11-342A23.1 CACNB4 CCT6A3P ZNF140 HSPBAP1 CHST4 RP11-173G21.1 KIF6 TLR3 GLB1L3 TTF2 RAB28P5 KIAA1958 RP11-490K7.4 B3GNT6 ZNF141 XRN1 RP11-15G8.1 TBCK MDM4 MDM2 ZNF493 RORA
ZNF611 ATP1B1P1 ZNF613 CHRM5 ZNF490 TC2N SMCO1 ZNF461 RP11-632K20.7 FGF13 CTD-2545M3.6 ARMC3 SNX18P3 PAAF1 IZUMO1 TMEM62 NLN ZNF675 CEP76 BMS1P11 ZNF605 ZBTB10 XX-CR54.1 KLRK1 MINDY2
ZNF595 RNF125 EMC3-AS1 LRP8 PRRG4 ZNF329 RP11-113C12.4 ZNF714 TATDN2P1 NEMF TPTEP1 DLEU7 ZNF564 WHAMMP2 RP11-462B18.1 TPTE2P3 PUDPP2 ACTR6 MET CTNNAL1 NME7 NECTIN4 RP11-56M3.1 TTC7B OR1AB1P
GOLGA8R AC073551.1 FBXL2 FAM47E RRN3P1 TMOD3 OLA1P3 ZNF19 ZNF525 ALG1L13P DNAJC28 CPN2 ZNF791 NFXL1 ZNF468 MAJIN ZNF100 DNAH11 IQCN ZNF66 LRRC37A2 AC003989.4 FGF9 ZNF816 CCDC121
SLC44A1 GNB5 MACROD2 SENP7 ANGEL2 GATAD1 EPPIN SUZ12P1 RP11-206P5.1 RP11-645C24.4 AC002984.2 ZNF736 GINS4 ZNF566 GAPDHP72 BAALC ITSN2 ZNF808 CD96 PCBD2 ALG11 AKTIP C5orf63 FBXO43 RP11-333E13.4
SAA3P VDAC1P8 RPS3AP30 ZNF286B BICD1 ZC3H6 MEFV RBMX2P2 GOLGA6D SESTD1 ZDHHC13 RP11-62H7.2 KANSL1L MTND5P26 KCNC4 ZFP30 RP11-255H23.2 TRIM58 ADAT2 ZNF519 THUMPD3 RP1 VWA3B ANKRD6 RP11-483G21.3
AP000568.2 TDRKH NXNL2 AC012066.1 B4GALNT2 EPB41L4A HTRA4 EYA1 AMMECR1 CYCSP45 FBXL13 RAD9B C2orf15 ATXN3 CCDC171 RP11-159D12.5 USP47 RP11-709A23.2 C17orf67 ODF2L RP11-421N8.1 SYT14 MAK HERC2P4 APPBP2

Transcription factor: ESR2 (estrogen receptor 2)
